GO term: replication-born double-strand break repair via sister chromatid exchange
Species: Xenopus tropicalis
Database: Gene Ontology annotations
Description: The repair of a replication-born double-strand DNA break in which the DNA molecule is repaired using the homologous sequence of the sister chromatid which serves as a template to repair the breaks.
Identifier: GO:1990414
Synonyms: replication-born DSB repair by SCE
Parent terms: is a double-strand break repair via homologous recombination
Aspect: biological process
Evidence codes: IBA biological aspect of ancestor

Genes annotated directly: involved in, IBA (5):
- fancb (FA complementation group B)
- LOC100497907
- LOC101732237
- nipbl (NIPBL, cohesin loading factor)
- rad21 (RAD21 cohesin complex component)
